tongue disease
Xenopus laevis, Alliance of Genome Resources disease annotations

A mouth disease located in the tongue.

Identifier: DOID:10944
Synonyms: microglossia; microglossias; tongue diseases
Parent terms: is a mouth disease
Child terms with annotated genes: Tongue Neoplasms (72)
Evidence codes: IEA electronic annotation

Associated genes (17):
- tnf.L (tumor necrosis factor L homeolog): marker via orthology, IEA based on TNF (Hsa)
- ogg1.L (8-oxoguanine DNA glycosylase L homeolog): marker via orthology, IEA based on OGG1 (Hsa)
- vegfc.S (vascular endothelial growth factor C S homeolog): marker via orthology, IEA based on VEGFC (Hsa)
- tnf.S (tumor necrosis factor S homeolog): marker via orthology, IEA based on TNF (Hsa)
- cdkn1a.L (cyclin-dependent kinase inhibitor 1A L homeolog): marker via orthology, IEA based on CDKN1A (Hsa)
- sod2.L (superoxide dismutase 2 L homeolog): marker via orthology, IEA based on SOD2 (Hsa)
- vegfc.L (vascular endothelial growth factor C L homeolog): marker via orthology, IEA based on VEGFC (Hsa)
- igf1.S (insulin like growth factor 1 S homeolog): marker via orthology, IEA based on IGF1 (Hsa)
- vegfa.S (vascular endothelial growth factor A S homeolog): marker via orthology, IEA based on VEGFA (Hsa)
- tp53.S (tumor protein p53 S homeolog): implicated via orthology, IEA based on TP53 (Hsa)
- sod2.S (superoxide dismutase 2 S homeolog): marker via orthology, IEA based on SOD2 (Hsa)
- igf1.L (insulin like growth factor 1 L homeolog): marker via orthology, IEA based on IGF1 (Hsa)
- tp53.L (tumor protein p53 L homeolog): implicated via orthology, IEA based on TP53 (Hsa)
- stat3.L (signal transducer and activator of transcription 3 gene 1 L homeolog): implicated via orthology, IEA based on STAT3 (Hsa) | marker via orthology, IEA based on STAT3 (Hsa)
- hras.L (HRas proto-oncogene, GTPase L homeolog): implicated via orthology, IEA based on HRAS (Hsa)
- cdkn1a.S (cyclin-dependent kinase inhibitor 1A S homeolog): marker via orthology, IEA based on CDKN1A (Hsa)
- vegfa.L (vascular endothelial growth factor A L homeolog): marker via orthology, IEA based on VEGFA (Hsa)

Further genes annotated to more specific terms (70):
- ada.2.S (adenosine deaminase, gene 2 S homeolog)
- ada.L (adenosine deaminase L homeolog)
- ada.S (adenosine deaminase S homeolog)
- adipoq.L (adiponectin, C1Q and collagen domain containing L homeolog)
- adipoq.S (adiponectin, C1Q and collagen domain containing S homeolog)
- bcl2.L (B-cell CLL/lymphoma 2 L homeolog)
- bcl2.S (B-cell CLL/lymphoma 2 S homeolog)
- birc2.L (baculoviral IAP repeat containing 2 L homeolog)
- birc2.S (baculoviral IAP repeat containing 2 S homeolog)
- brinp3.L (bone morphogenetic protein/retinoic acid inducible neural-specific 3 L homeolog)
- brinp3.S (bone morphogenetic protein/retinoic acid inducible neural-specific 3 S homeolog)
- bub1b.L (BUB1B, mitotic checkpoint serine/threonine kinase L homeolog)
- cav2.L (caveolin 2 L homeolog)
- cav2.S (caveolin 2 S homeolog)
- ccnd1.L (cyclin D1 L homeolog)
- ccnd1.S (cyclin D1 S homeolog)
- erbb3.L (erb-b2 receptor tyrosine kinase 3 L homeolog)
- erbb3.S (erb-b2 receptor tyrosine kinase 3 S homeolog)
- erbb4.L (erb-b2 receptor tyrosine kinase 4 L homeolog)
- erbb4.S (erb-b2 receptor tyrosine kinase 4 S homeolog)
- fancc.L (FA complementation group C L homeolog)
- fancf.L (FA complementation group F L homeolog)
- fancg.S (FA complementation group G S homeolog)
- fanci.L (FA complementation group I L homeolog)
- fancl.L (FA complementation group L L homeolog)
- fancm.L (FA complementation group M L homeolog)
- fgfr3.L (fibroblast growth factor receptor 3 (achondroplasia, thanatophoric dwarfism) L homeolog)
- fgfr3.S (fibroblast growth factor receptor 3 (achondroplasia, thanatophoric dwarfism) S homeolog)
- fos.L (FBJ murine osteosarcoma viral oncogene homolog L homeolog)
- fos.S (FBJ murine osteosarcoma viral oncogene homolog S homeolog)
- fosb.L (FBJ murine osteosarcoma viral oncogene homolog B L homeolog)
- fosb.S (FBJ murine osteosarcoma viral oncogene homolog B S homeolog)
- fosl1.L (FOS-like antigen 1 L homeolog)
- fosl1.S (FOS-like antigen 1 S homeolog)
- fosl2.L (FOS-like antigen 2 L homeolog)
- fosl2.S (FOS-like antigen 2 S homeolog)
- fubp1.L (far upstream element binding protein 1 L homeolog)
- fubp1.S (far upstream element binding protein 1 S homeolog)
- hgf.L (hepatocyte growth factor L homeolog)
- hgf.S (hepatocyte growth factor S homeolog)
- jun.L (jun proto-oncogene L homeolog)
- jun.S (jun proto-oncogene S homeolog)
- junb.L (jun B proto-oncogene L homeolog)
- junb.S (jun B proto-oncogene S homeolog)
- jund.2.L (jun D proto-oncogene, gene 2 L homeolog)
- jund.2.S (jun D proto-oncogene, gene 2 S homeolog)
- jund.L (jun D proto-oncogene L homeolog)
- jund.S (jun D proto-oncogene S homeolog)
- map2k4.L (mitogen-activated protein kinase kinase 4 L homeolog)
- map2k4.S (mitogen-activated protein kinase kinase 4 S homeolog)
- met.L (MET proto-oncogene, receptor tyrosine kinase L homeolog)
- met.S (MET proto-oncogene, receptor tyrosine kinase S homeolog)
- mmp9.2.L (matrix metallopeptidase 9 gene 2 L homeolog)
- mmp9.2.S (matrix metallopeptidase 9 gene 2 S homeolog)
- mmp9.S (matrix metallopeptidase 9 gene 1 S homeolog)
- mtus1.L (microtubule associated scaffold protein 1 L homeolog)
- mtus1.S (microtubule associated scaffold protein 1 S homeolog)
- rictor.L (RPTOR independent companion of MTOR, complex 2 L homeolog)
- rictor.S (RPTOR independent companion of MTOR, complex 2 S homeolog)
- slc1a5.L (solute carrier family 1 member 5 L homeolog)
- slc1a5.S (solute carrier family 1 member 5 S homeolog)
- slc3a2.L (solute carrier family 3 (amino acid transporter heavy chain), member 2 L homeolog)
- slc3a2.S (solute carrier family 3 (amino acid transporter heavy chain), member 2 S homeolog)
- slc7a11.L (solute carrier family 7 member 11 L homeolog)
- slc7a11.S (solute carrier family 7 member 11 S homeolog)
- slc7a5.L (solute carrier family 7 member 5 L homeolog)
- slc7a5.S (solute carrier family 7 member 5 S homeolog)
- sox2.L (SRY-box 2 L homeolog)
- sox2.S (SRY-box 2 S homeolog)
- wdpcp.L (WD repeat containing planar cell polarity effector L homeolog)
